atypical chronic myeloid leukemia, BCR-ABL1 negative
Danio rerio, Alliance of Genome Resources disease annotations

A myelodysplastic myeloproliferative neoplasm characterized by the principal involvement of the neutrophil series with leukocytosis and multilineage dysplasia. The neoplastic cells do not have a Philadelphia chromosome or the BCR/ABL fusion gene.

Identifier: DOID:0060597
Synonyms: aCML; atypical chronic myeloid leukaemia; atypical chronic myeloid leukaemia BCR-ABL1 negative; atypical chronic myeloid leukemia; atypical CML; Ph1-negative myelogenous leukemia
Parent terms: is a myelodysplastic/myeloproliferative neoplasm; is a myeloid leukemia
Evidence codes: IEA electronic annotation

Associated genes (2):
- fgfr1b (fibroblast growth factor receptor 1b): implicated via orthology, IEA based on FGFR1 (Hsa)
- fgfr1a (fibroblast growth factor receptor 1a): implicated via orthology, IEA based on FGFR1 (Hsa)
